DNA replication, removal of RNA primer
Escherichia coli K-12, Gene Ontology annotations

Removal of the Okazaki RNA primer from the lagging strand of replicating DNA, by a combination of the actions of DNA polymerase, DNA helicase and an endonuclease.

Identifier: GO:0043137
Synonyms: Okazaki initiator RNA removal
Parent terms: is a RNA catabolic process; part of DNA replication
Aspect: biological process
Evidence codes: IBA biological aspect of ancestor; IMP mutant phenotype

Genes annotated directly (1):
- rnhA (ribonuclease HI): acts upstream of or within, IMP PMID:6319961 | involved in, IBA
